# ZNF845 (zinc finger protein 845)

Organism: Homo sapiens
Source: ChEA3 tissue library, innate immunity
Content: genes co-expressed with the factor in samples of this tissue

Co-expressed genes (300):
ZNF45, PCNPP1, CTD-3105H18.4, RP11-351O1.4, RP5-961K14.1, ZW10, RP5-1049G16.4, RP11-134E15.1, RP11-585F1.8, ZNF736P9Y, CTB-88F18.4, MTATP6P23, MTCO1P23, S100G, RP11-349G13.1, SNRPEP7, MTCO2P23, SLC25A6P3, RP11-746M1.8, RP11-5G18.2, RP11-507K13.6, HMGB3P6, SPTLC1P5, DYNLL1P7, DUTP2,
GAPDHP45, RP11-368P15.1, OSTCP6, RP11-361F15.5, GAPDHS, RPL7P46, TRGVB, C4orf50, RP11-278L15.7, RP11-252I14.2, RP11-413E1.2, AC009120.3, AC114755.7, PSMA2P3, RP1-34B20.4, AC138645.1, BCAS2P1, AC013267.1, L34079.2, HNRNPA1P70, CCNB2P1, RP11-120J4.1, RP1-209B5.2, CDC20, RP11-113K21.1,
RP11-799D4.1, RP1-181J22.1, ACTBP12, CTD-3107M8.2, HMGN2P32, RP11-707G14.8, SNRPGP18, ZNF550, MC5R, NLRP5, RP13-383K5.4, ST13P11, CTC-281F24.2, UNC5CL, CTD-2518G19.1, IRX4, ZNF723, RP11-139K1.2, RP3-401D24.1, KIF24, CHCHD2P11, RPSAP57, AC002069.5, RPL23AP63, HMGB2P1,
RP11-490D19.8, AC025750.5, RP11-46A10.8, CIDEC, NDUFA9P1, KLHL8, RP1-28C20.1, RP11-343C2.9, TPK1, AMY1B, AMY1A, PTTG3P, RP11-3L10.3, RP11-79P5.3, CTD-3105H18.14, HNRNPA1P61, UBE2CP2, AKR1E2, RPL7P33, DEPDC1B, RP1-232L24.4, ATP8B5P, RP11-26H16.1, RP11-430C7.2, FRG1GP,
ZNF890P, AC093106.4, MOCS3, PGAM1P10, DPPA2, ZNF823, ALG10, ARL4AP2, KIF20A, ZNF354A, RP11-509M23.1, AC104843.3, IFITM9P, RP11-40H20.5, COX7B2, PPIAP32, SCGB1A1, ANAPC1P1, RP11-1396O13.2, TTLL2, AC254944.1, RP11-420H19.3, RPS24P6, HNRNPA1P2, GCC1,
CTD-2331H12.8, ZNF625, RP11-467I20.3, RNF26, CH507-9B2.5, SLC7A5P2, H3C4, PIBF1, RP11-475E11.2, TROAP, RP4-641G12.4, AKR7L, GAPDHP23, RP11-514P8.7, HNRNPA1P37, KRT17P7, FRG1DP, MEAK7, SSX1, QTRT2, MTIF2, PTTG1, RP4-612B15.2, NUDT4B, NUDT4P2,
RPL7P24, PRIM2, PHB1P21, RP11-462L8.2, HMGB1P1, DHX8, KANSL2, CHUK, AC243945.1, SLC30A6, RP11-347C18.1, FAM24B, ARSF, ATP6V1E1P1, COPB1, GAPDHP20, SIRPD, ENPP7P1, PRDM6, SLC4A1APP1, RP11-119H12.1, CRB3, C11orf71, ACP6, KRT17P5,
CCNB2, CTD-2290C23.1, RP11-522B15.6, RP1-273G13.1, GPS2P1, RP11-506B6.7, ADAM20, KB-226F1.4, RBBP4P3, RP11-156P1.2, HNRNPA1P71, DIAPH2, SERPINB5, RPL17P50, NPRL2, LLGL2, DCP1B, SLC25A6P2, BNIP2, PIGA, CBY3, PIGW, ZNF3, ZNF805, ZNF732,
PSMD1, ZNF600, WAPL, C4orf33, AC007325.1, SPDYE20P, CRNKL1, RPL13AP2, ANXA2P3, RP5-1147A1.1, RPL23AP64, COX19, GOT1, SCMH1, RPL21P40, TAF1B, ZUP1, SMURF2P1, NPM1P12, USP25, RTBDN, RP11-56B16.2, SACM1L, RP11-256G5.1, ZNF224,
ATP5MFP6, AC243687.1, ABBA01000934.1, GPN1, AC004453.8, FCN2, UTP15, SLC35B3, YY1AP1, CNN2P4, MORC3, HDGFP1, RNF6, HNRNPA1P26, WASHC4, SETX, VANGL1, SPTY2D1, CENPE, RPL29P25, HNRNPA3P9, DMXL1, CTD-2583A14.10, FANCM, PPP1R1C,
CTAGE11P, ELF1, RPL5P14, ANKRD20A8P, DPAGT1, POLK, PPHLN1, AC129778.2, SPRTN, KNG1, AC010412.1, AC022405.1, TRIP13, ZNF100, ZNF808, AFTPH, RPL7P50, MOB1A, ZNF761, NRIP1, TRIP12, RP11-330L19.2, DDX12P, RPS2P4, VPS54,
AC079834.1, ATAD2B, H1-12P, FRG1BP, ZNF124, AC090804.1, ATF6, PMS2P5, ZNF17, AP3B1, IQGAP1, ATP11B, RPS10P2, CTC-359D24.3, ZDHHC6, AC024560.3, RBBP4P1, SPDYE4, KRT8P12, MCCC1, DMBT1L1, CH17-264B6.4, C8orf44-SGK3, ITCH, ORC5
